# GOMF_HISTONE_H4K20ME_METHYLTRANSFERASE_ACTIVITY

Organism: Mus musculus
Source: MSigDB 2026.2.Mm, GO molecular function

histone H4K20me methyltransferase activity

Members (5):
Kmt5b, Kmt5c, Prdm9, Setd4, Trp53bp1

Exact source: GO:0140941
